Organism: Homo sapiens
Source: ChEA3 tissue library, adipose
Content: genes co-expressed with the factor in samples of this tissue

Co-expressed genes (300):
RELB, BCL3, ICAM1, TNFRSF4, CX3CL1, TYK2, A4GALT, CCL2, EHD1, SLC29A2, HCG4P11, SLC12A7, SOCS1, IRF1, RALGDS, MOB3C, IRF7, BATF3, RELA, CH507-9B2.1, TNFAIP1, TRIM47, TYMP, TAP1, PIM3,
LCN10, TRAF2, MAP3K11, LIME1, SH2B2, SH3TC1, NFKBIB, CITED4, MAP3K10, DHX34, SBNO2, APBA3, SAMD10, GRINA, RARA, CACTIN, ZBTB17, TRMT2A, GSDMD, TRMT61A, OR2I1, C2CD4B, NFKBIA, IL32, AXIN1,
CSNK1G2, PARP10, TNFRSF6B, RHBDF2, UBALD1, ZFTRAF1, CTBP1, RP4-583P15.15, UBE2J2, NR1H2, KLC2, ZGPAT, NECTIN2, TNIP2, ERF, ZNF513, SPNS2, PTP4A3, LCN6, DDX39A, RBM42, ATG4B, CDC42EP2, RAB3IL1, MAP1LC3A,
SRRT, HMG20B, SSBP4, TSSC4, ARID5A, LMF2, PPP2R5B, PNKP, STRN4, LRG1, RHOT2, IL4R, GADD45B, MMP17, TMUB1, NOC4L, MIIP, E4F1, MIB2, GNB2, MUS81, DPP7, C1orf159, UCKL1, GET4,
SEMA6B, RFNG, FBRS, PLA1A, MRPL38, SEMA4C, ZFPL1, U2AF2, CAPN10, PPP1R12C, HSPB1, ARFRP1, CDC37, GAK, UPF1, ZNF768, TMEM175, LZTR1, ABHD17A, GMEB2, ARL8A, HEXD, KIFC2, TMEM259, PFKL,
JUND, CCDC124, DUS1L, NDOR1, ARHGDIA, SGTA, HELZ2, YJU2, SHB, IRF2BP1, SF3A2, ATAD3B, DNAJB1, SPOUT1, NFKB1, TOLLIP, RNF208, RALY, ZNF598, TRIR, ZNF787, SCNN1D, ACKR1, GPR137, TLNRD1,
GTPBP6, ZDHHC8, TRMT1, CIMAP1B, TNFRSF18, FBXW5, WHRN, BCAR1, SLC75A1, LRRC55, ESS2, CYBA, VCAM1, IL3RA, RANBP3, AKT1, CDK2AP2, UBXN6, PPAN, INPP5E, RAB11B, ZC3H3, POLRMT, CORO1B, DOT1L,
HCG4P3, SCO2, SAP25, PPP1R16A, TNFAIP2, GIPC1, ARRDC1, SGSM3, ABCD1, RNPEPL1, SCYL1, SCRIB, DDA1, TRIP10, MBD3, LRP3, CAPN15, OGFR, RGS19, LRCH4, ARAF, LYPLA2, POLR2L, EGLN2, SLC2A4RG,
ATP13A2, NAPA, PPFIA3, SERTAD1, GAS2L1, TNK2, GLI4, LRFN4, RABL6, ITPKC, ZNF358, TRABD, BAHCC1, TFEB, HAPLN3, SIRT6, CCDC61, ZC3H7B, INTS11, SPSB1, BAD, IKBKG, TELO2, MCRIP1, ACD,
DVL1, FAAP20, TNFRSF1A, ELL, CCDC106, CHERP, TSC22D4, PTOV1, KIAA2013, IGSF8, ASPSCR1, PUF60, SHKBP1, RHOB, SHFL, PHRF1, FAM89B, SLC38A10, PANK4, PAXX, SIRT7, TSPAN4, METRNL, ALDH16A1, GBP1,
CXCL2, CEP170B, BRICD5, FBXL6, PPRC1, MED24, CDC42EP1, CCL8, ZNRD2, PLEKHF1, MED26, RBM10, SIPA1, TUSC1, UNC93B1, RNASEK, AC002398.9, RCE1, SAMD1, CXCL10, GPS1, NXT1, ZBTB7B, INPPL1, HLA-F,
DAZAP1, BAG6, RNF126, CST3, IDUA, WIZ, IMPDH1P10, RP11-2C24.9, ZGLP1, MAMDC4, EBI3, FKBP8, FZR1, EPHA2, P2RY11, SIN3B, NPDC1, HOXC12, CPTP, RBCK1, CLCN7, CDC34, SCAND1, SPSB3, RABEP2

Transcription factor: NFKB2 (nuclear factor kappa B subunit 2)
